# microcephaly and chorioretinopathy 1

Organism: Rattus norvegicus
Source: Alliance of Genome Resources disease annotations
Evidence codes: IEA electronic annotation

A syndrome that is characterized by delayed psychomotor development and visual impairment, often accompanied by short stature and has material basis in homozygous or compound heterozygous mutation in the TUBGCP6 gene.

Associated genes (1):
- Tubgcp6 (tubulin gamma complex component 6): implicated via orthology, IEA based on TUBGCP6 (Hsa)

Identifier: DOID:0080105
Synonyms: MCCRP1; MICROCEPHALY AND CHORIORETINOPATHY, AUTOSOMAL RECESSIVE, 1; microcephaly and chorioretinopathy with or without mental retardation; Microcephaly and Chorioretinopathy with or without Mental Retardation, Autosomal Recessive; microcephaly with chorioretinopathy, autosomal recessive; TUBGCP6-RELATED CONDITION
Parent terms: is a autosomal recessive disease; is a Microcephaly and Chorioretinopathy
